Organism: Homo sapiens
Source: Harmonizome dataset GO Biological Process Annotations 2025
Set type: biological process
Association: gene-biological process associations from curated gene annotations
Measurement: association by literature curation

Genes (9):
- BMP4 (bone morphogenetic protein 4)
- COL13A1 (collagen type XIII alpha 1 chain)
- DLX5 (distal-less homeobox 5)
- FGFR3 (fibroblast growth factor receptor 3)
- FOXC1 (forkhead box C1)
- INPPL1 (inositol polyphosphate phosphatase like 1)
- MEF2C (myocyte enhancer factor 2C)
- SCX (scleraxis bHLH transcription factor)
- TMEM119 (transmembrane protein 119)

Gene list: endochondral ossification
Replacement ossification wherein bone tissue replaces cartilage. (Gene Ontology, GO_0001958)
Link: http://amigo.geneontology.org/amigo/term/GO:0001958
